Organism: Rattus norvegicus
Source: Gene Ontology annotations
Aspect: biological process
Evidence codes: IBA biological aspect of ancestor; IEA electronic annotation; ISO sequence orthology; ISS sequence or structural similarity

Genes annotated directly (8):
- Bin3 (bridging integrator 3): acts upstream of or within, ISO
- Cdc42 (cell division cycle 42): involved in, ISO
- Dmtn (dematin actin binding protein): involved in, IEA; ISO
- Epha2 (Eph receptor A2): involved in, IEA; ISO
- Fer (FER tyrosine kinase): involved in, ISS; IEA; ISO
- Rac1 (Rac family small GTPase 1): involved in, ISO
- Twf1 (twinfilin actin-binding protein 1): involved in, IBA
- Was (WASP actin nucleation promoting factor): involved in, IEA; ISO

Further genes annotated to more specific terms (36):
- Abi2 (abl-interactor 2)
- Abi3 (ABI family, member 3)
- Actr2 (actin related protein 2)
- Actr3 (actin related protein 3)
- Akirin1 (akirin 1)
- Aqp1 (aquaporin 1)
- Arpc2 (actin related protein 2/3 complex, subunit 2)
- Atp7a (ATPase copper transporting alpha)
- Auts2 (activator of transcription and developmental regulator AUTS2)
- Avil (advillin)
- Brk1 (BRICK1 subunit of SCAR/WAVE actin nucleating complex)
- Carmil2 (capping protein regulator and myosin 1 linker 2)
- Cfl1 (cofilin 1)
- Clrn1 (clarin 1)
- Cyfip1 (cytoplasmic FMR1 interacting protein 1)
- Dnm2 (dynamin 2)
- Frmd7 (FERM domain containing 7)
- Fscn1 (fascin actin-bundling protein 1)
- Hdac4 (histone deacetylase 4)
- Hrg (histidine-rich glycoprotein)
- Hrgl1 (histidine-rich glycoprotein like 1)
- Hsp90aa1 (heat shock protein 90 alpha family class A member 1)
- Mir196a1 (microRNA 196a-1)
- Mir196a2 (microRNA 196a-2)
- Mstn (myostatin)
- Mtor (mechanistic target of rapamycin kinase)
- Nckap1 (NCK-associated protein 1)
- Ocln (occludin)
- Pik3r1 (phosphoinositide-3-kinase regulatory subunit 1)
- Plce1 (phospholipase C, epsilon 1)
- Plxnb3 (plexin B3)
- Rac2 (Rac family small GTPase 2)
- Slit2 (slit guidance ligand 2)
- Twf2 (twinfilin actin-binding protein 2)
- Wasf2 (WASP family member 2)
- Wnt1 (Wnt family member 1)

GO term: regulation of lamellipodium assembly
Any process that modulates the rate, frequency or extent of the formation of a lamellipodium, a thin sheetlike extension of the surface of a migrating cell.
Identifier: GO:0010591
Parent terms: is a regulation of plasma membrane bounded cell projection assembly; is a regulation of lamellipodium organization
Regulates: regulates lamellipodium assembly
Child terms with annotated genes: positive regulation of lamellipodium assembly (31); negative regulation of lamellipodium assembly (8)
